# positive regulation of cytoplasmic translational elongation

Organism: Macaca mulatta
Source: Gene Ontology annotations
Aspect: biological process
Evidence codes: IEA electronic annotation

Any process that activates or increases the frequency, rate or extent of cytoplasmic translational elongation.

Genes annotated directly (1):
- SMYD5 (SMYD family member 5): involved in, IEA

Identifier: GO:1900249
Synonyms: up regulation of cytoplasmic translational elongation; up-regulation of cytoplasmic translational elongation; upregulation of cytoplasmic translational elongation
Parent terms: is a positive regulation of translational elongation; is a regulation of cytoplasmic translational elongation
Regulates: positively regulates cytoplasmic translational elongation
